Organism: Homo sapiens
Source: miEAA, GO Annotations indirect mature

microRNAs (24):
- hsa-let-7b-5p
- hsa-miR-1227-3p
- hsa-miR-16-5p
- hsa-miR-1827
- hsa-miR-24-3p
- hsa-miR-30a-5p
- hsa-miR-320a-3p
- hsa-miR-3689d
- hsa-miR-377-5p
- hsa-miR-4649-3p
- hsa-miR-4722-5p
- hsa-miR-4768-3p
- hsa-miR-550b-2-5p
- hsa-miR-6086
- hsa-miR-6134
- hsa-miR-665
- hsa-miR-6808-5p
- hsa-miR-6840-3p
- hsa-miR-6851-5p
- hsa-miR-6880-5p
- hsa-miR-6893-5p
- hsa-miR-7160-5p
- hsa-miR-7847-3p
- hsa-miR-940

microRNA set: Noc4p-Nop14p complex (GO:0030692)
